# ZNF232 (zinc finger protein 232)

Organism: Homo sapiens
Source: ChEA3 tissue library, ovary
Content: genes co-expressed with the factor in samples of this tissue

Co-expressed genes (300):
MIS12, RPA1, EXOSC9, YWHAE, NPM1, GMNN, RTN4IP1, MGME1, NOP58, NHEJ1, RPP40, TSR1, ZWINT, DBIL5P, BRIX1, GINS2, MRPL37, DNAJC8, PAK1IP1, RFC5, RPL26L1, NUDT5, PSMC3IP, UBE2T, SNRPC,
CENPN, SNRNP48, NIP7, FKBPL, PLP2, SNRPF, BCCIP, TIPIN, NRM, UTP4, TMEM69, RAN, CIAPIN1, SKA2, DTL, TOMM6, HNRNPA1, TIMM22, CDC123, CHAC2, MRPS18B, SRSF3, MRTO4, TIMM9, ALKBH1,
ELP5, MCM3, PTRH2, MRPL2, TTC4, EIF5A, FEN1, H2AZ1, PSMB6, COPS3, TAF9, SF3A3, RP13-685P2.7, PSMC3, CCT5, TNFRSF12A, CENPH, WRAP53, TIMCC, RP11-408P14.1, PSMB7, EBNA1BP2, PSMB3, PPIL1, PFDN1,
CDC6, DAXX, SSRP1, MRPS9, C1QBP, OGFOD1, MRPL22, ERAL1, EEF1E1, MCM10, KIF2C, PRMT5, SET, PSMA5, EIF2S1, FH, CDCA8, RNF167, TRIP13, STRAP, GLOD4, SLC25A17, PCMT1, THAP1, CDC25C,
MAGOHB, HNRNPAB, DHX33, SAE1, HSP90AB1, ERCC3, RNASEH1, PRPS1, PRC1, C4orf46, MRPS7, MAPRE1, SUPT16H, NANP, HCCS, UPF3B, CCDC112, DDX47, FARSB, TARS1, MRPL16, KNSTRN, RAD18, CCDC43, CDC25A,
MED31, PFDN6, GTPBP4, SNRPA1, MRPL51, CCT2, METTL1, CTD-2124B8.2, CHCHD4, PA2G4, SPAG5, PRPF4, DUSP12, TIMM23, LAS1L, TFB2M, SNW1, METAP2, SLC25A19, EIF3J, DENR, CSTF2, BANF1, MRPL30, MED8,
NOP10, MRPS10, TOE1, RFC4, XRCC6, HNRNPDL, FOXM1, NEMP1, TRIP4, DCUN1D5, TRIAP1, METAP1, YBX1, PSMC1, BUD13, TUBG1, TRAPPC1, TMA16, CDK2, LSM12, CCDC59, MRPS27, KARS1, AAAS, PRDX1,
PFDN2, PPIH, RTCB, SNRNP25, NOP16, CKLF, PCNA, APEX2, TIMM8A, NME1, CS, NKIRAS1, MTHFS, IMMT, SRP72, POLR2C, MRPL27, NOLC1, CACYBP, TRAIP, POLD3, SNU13, PSMB1, CDCA5, NAE1,
FASTKD5, SARNP, MSL3B, SNRPB, POLR3F, NUP37, GRPEL1, ABT1, PNP, TROAP, NASP, MT-CO1, ALKBH2, ILF2, RSL1D1, PSMA1, CEP85, STMN1, KRT10-AS1, PSMA4, PDZD11, YARS1, NOL11, CHCHD6, PAIP2,
TPM3, CTPS1, NUDC, CHRAC1, PPIA, CDC23, FKBP1A, NOP2, UBE2V2, NOL7, CDKN3, HAUS1, SVBP, RAET1G, TFB1M, SMS, DHFR, POC5, NDUFAF4, UQCC2, EME1, RAD51, WBP11, CDC7, LSM6,
RBM3, CDK1, NXT1, DDX21, CDA, HAUS7, SHLD3, NUP93, E2F3, CCNB1, GLMN, RFWD3, SMIM13, DDX56, SPATA24, COMMD9, KPNA2, NUTF2, ERH, AURKA, DDX46, TUBB, LTV1, BNIP1, UBE2N,
GLRX2, BIRC5, EIF2B1, AAGAB, RP11-395C3.1, TAF11, MRPL47, LBR, MT-CO2, MED27, DPM1, PTTG1, PSMB2, SHMT2, SRP19, TMX2, TIMM10, HNRNPC, HSPD1, BZW1, NUP54, PPP2CA, EXO1, FANCI, DYNLL1
